Helianthus tuberosus: curated Gene Ontology annotations
Source: UniProt-GOA
Evidence codes: EXP inferred from experiment; IDA direct assay

sucrose 1F-fructosyltransferase activity (molecular function, GO:0050306)
- sst-1 (Sucrose 1F-fructosyltransferase): enables, IDA PMID:12226250

trans-cinnamate 4-monooxygenase activity (molecular function, GO:0016710)
- CYP73A1 (Trans-cinnamate 4-monooxygenase): enables, EXP PMID:9398253; enables, EXP PMID:8026495
